# Ureteral Obstruction

Organism: Homo sapiens
Source: Harmonizome dataset HuGE Navigator Gene-Phenotype Associations
Set type: phenotype
Association: gene-phenotype associations by automated GWAS curation
Measurement: genetic association by text-mining

Genes (9):
- ACE (angiotensin I converting enzyme)
- AGT (angiotensinogen)
- AGTR2 (angiotensin II receptor type 2)
- BMP4 (bone morphogenetic protein 4)
- MMP1 (matrix metallopeptidase 1)
- MMP3 (matrix metallopeptidase 3)
- MMP8 (matrix metallopeptidase 8)
- TSHZ2 (teashirt zinc finger homeobox 2)
- TSHZ3 (teashirt zinc finger homeobox 3)
